postsynaptic specialization organization
Canis lupus familiaris, Gene Ontology annotations

A process that results in the assembly, arrangement of constituent parts, or disassembly of a postsynaptic specialization, a structure that lies adjacent to the cytoplasmic face of the postsynaptic membrane.

Identifier: GO:0099084
Synonyms: post synaptic specialization organization; post-synaptic specialization organization; postsynaptic specialization organisation
Parent terms: is a organelle organization; part of postsynapse organization
Child terms with annotated genes: postsynaptic density organization (19); postsynaptic specialization assembly (12)
Aspect: biological process
Evidence codes: IBA biological aspect of ancestor; IEA electronic annotation

Genes annotated directly (3):
- CNKSR2 (connector enhancer of kinase suppressor of Ras 2): involved in, IBA; IEA
- INSYN1 (inhibitory synaptic factor 1): involved in, IEA
- MYO9A (myosin IXA): involved in, IEA

Further genes annotated to more specific terms (22):
A0A8I3NGQ0 C1QL2 C1QL3 CADM1 CRKL CSMD2 DLG1 DLG3 LRRC4 NLGN1 NLGN2 NRXN2 NRXN3 NTNG2 PRICKLE1 RAPSN SHANK1 SHANK3 SYNGAP1 TANC2 TMEM108 ZDHHC12
